NKX6-1 (NK6 homeobox 1)
Homo sapiens, ChEA3 tissue library, cervix

Content: genes co-expressed with the factor in samples of this tissue

Co-expressed genes (300):
WNT5B, SLC2A12, FAM131B, PTPN13, LHFPL3, BEND6, AGTR1, FBXO32, TRPC3, HTRA1, NFIX, MIMS2, KCNS3, CLIC4, CNRIP1, SEMA3C, CALD1, PDGFRL, ZMAT4, MKX, PRUNE2, DPYSL3, PBXIP1, ADAM23, NFATC4,
NEFM, PTGFR, PCDHA8, PCDHB3, SPHKAP, EYA2, ZDHHC2, SNAP91, NKAIN2, FSTL1, NIPAL2, CACNA2D1, TIMP2, PCDHGB4, KCNT2, TMSB15A, MAP1A, PCDHB4, PCDHGB2, RP11-798K23.5, COL3A1, COL24A1, SSC5D, BCL2L10, VAT1L,
CAPN6, CNTNAP3P1, PRRX1, PCDHA3, PCDHB5, WNT2, MAP1B, MMP2, PLPP4, KCNK2, PCDHA7, ITM2C, NLGN1, MRC2, TPST1, CTSO, STON1, COL14A1, FAP, PCDHB7, DCN, HOXD13, TMOD1, PCDHA6, HOXD12,
FAM20A, FAM162B, RPS6KA2, CYBRD1, SPOCK1, EPS8, PCDHGB7, GPRASP2, GAS1, DBX2, SOBP, ANGPTL2, DCAF12L2, RAI14, CFH, MDK, ST8SIA2, SPON2, APBB1, RET, KANK2, HEPH, WT1, KCND2, PALLD,
TCEAL2, RNF144A, SPOCK3, LRRN1, PCDHGA3, SNX9, LUM, LRCH2, TBC1D3E, OLFML3, TRIM9, CDH13, BRINP1, COPZ2, CTSK, LL0XNC01-240C2.1, CEMIP, PCDHGA12, COL1A2, FGF7, CPXM1, PCDHGA11, PLCXD3, LRRC66, TCEAL7,
CTTNBP2, GPC6, ATP8B2, CDO1, PAM, SRPX2, ZNF502, RP11-703I16.3, HSPB6, CORO2B, DOK5, LOX, PAMR1, ADAM12, HS3ST5, RSPO1, PRKAR1A, KIF3C, RBM24, SMARCA1, PDGFRA, RAB23, TCAF1, SH3PXD2B, MTCL3,
PCDHB10, BACE1, GNG8, ASAP3, CXCL12, C1S, TMEM200A, PWWP3B, SELENOP, POMC, TWIST1, PCDHGA2, METTL24, PCDHGA4, PTGES3P1, ADGRL2, MAGED4B, TMEM35A, MXRA8, PTGDR, USP9YP21, LIMS4, MAGEH1, GNA14, AFP,
TMEM132D, C1R, SERPINF1, ARMCX3, FNDC4, CD248, GTF2IP4, ADAM33, H2BW2, EMILIN1, CYP39A1, SLC2A10, RBMXP4, ABCA6, RP5-981L23.2, CA12, RND3, AXIN2, GSTA4, ZNF804A, MYOC, MAGED4, PURG, NDN, ATP5PBP5,
ANPEP, SLC40A1, ANTXR1, SCPEP1, SERPINE2, FBLN5, GNG11, CTHRC1, HFM1, TMEFF1, DIRC1, SGIP1, CCDC178, ITM2B, MDFIC, DIXDC1, TMEM204, SFRP1, AASS, AKAP19, SMPDL3A, SERINC1, XG, MAPK10, DACT1,
CLIP3, PCDHGB3, PTN, CCDC136, RXFP1, NAP1L3, SHISA4, ASTN1, SLC10A4, PCDHA13, EFEMP2, PROS1, ETV1, SERPING1, ARHGAP36, TMEM150C, PCDHA2, RAB9B, MAN1A1, CLIP2, FMOD, PDZRN3, TMEM252, SERP2, LOC100421166,
HSPB2, SPMAP2L, FBLN1, CCDC71L, AMOT, COL6A3, RP11-578F21.10, C1orf21, C1QTNF5, DPP4, PDGFD, LRFN5, HYDIN2, RFX8, PLAAT5, RP11-578O24.2, ZNF454, UBE2D3P3, ZC2HC1A, EVA1B, TCF21, STMN2, NR0B1, ACSS3, GRIA1,
MASP1, GPNMB, DGKI, AC026369.1, TMEFF2, PGRMC1, EDA2R, HSPB2-C11orf52, CAMK2D, KIDINS220, AGXT2, TGFB2, APPL2, MFAP2, THY1, SMIM21, CLCN3, CDH11, MYO1D, ADAMTS7, PLXDC2, PKD2, BMPR2, CTSF, ISLR
